PFOCR Pathway Figure Associations 2024
Organism: Homo sapiens
Source: Harmonizome
Sets of genes/proteins extracted from pathway figures in research publications using optical character recognition, updated for 2024

## PMC10985998__F8
Expression of genes in carbon, ATP, NADPH metabolism in C (Pathway Figure Optical Character Recognition, )
Genes: G6PD, GAPDH, GPI, OGDH, RPE, TKT

## PMC1160519__F6
Cardiac glycosides inhibit TNFA/NFKB signaling by blocking recruitment of TRADD to the TNFR (Pathway Figure Optical Character Recognition, )
Genes: FADD, TNF, TRADD, TRAF2

## PMC10834974__F5
Novel preliminary metabolomic panel for IHD diagnostics and pathogenesis (Pathway Figure Optical Character Recognition, )
Genes: C2, C3, C5, C6

## PMC10860821__F3
OA is a condition that involves the breakdown of cartilage in the joints (Pathway Figure Optical Character Recognition, )
Genes: ADAMTS5, IL1B, NLRP3

## PMC1551980__F1
Ubiquitin Signaling in the NFKB Pathway (Pathway Figure Optical Character Recognition, )
Genes: REL, RELB, TRAF2, TRAF5

## PMC2657110__F2
HIV-1 modulates the interferon-induced antiviral host mechanisms, protein kinase R and 2',5'-oligoadenylate synthesis (Pathway Figure Optical Character Recognition, )
Genes: ELF2, RNASE1, RNASEL

## PMC1899380__F1
Late steps in corrin ring biosynthesis in serovar Typhimurium (Pathway Figure Optical Character Recognition, )
Genes: ADA, ADO, APP, AR, NDP

## PMC2933905__F2
Distinct functions for TPPII in the nucleus and cytosol (Pathway Figure Optical Character Recognition, )
Genes: ATM, BAX, FAS, SSB

## PMC2278039__F2
FIP200, a key signaling node to coordinately regulate various cellular processes (Pathway Figure Optical Character Recognition, )
Genes: CCND1, MTOR, RB1, TRAF2, TSC1, TSC2

## PMC2660380__F3
Lysophosphatidic Acid Signaling in Airway Epithelium: Role in Airway Inflammation and Remodeling (Pathway Figure Optical Character Recognition, )
Genes: EGFR, HBEGF, LPA, LYN

## PMC3160333__F2
One Carbon Metabolism in SAR11 Pelagic Marine Bacteria (Pathway Figure Optical Character Recognition, )
Genes: BHMT, DMGDH, SARDH

## PMC10910758__F1
Simplified diagram of the canonical pathway and alternative pathway of the NFKB signalling pathway (Created with BioRender (Pathway Figure Optical Character Recognition, )
Genes: CD40, LTB, RELB, TLR4, TNF

## PMC10474053__F5
Dysregulation of Ca2+ channels and pumps in metabolic diseases (Pathway Figure Optical Character Recognition, )
Genes: CRTC2, MCU, PLN, STIM1, TFEB

## PMC195990__F5
A model of Hip1's role in lung branching morphogenesis (Pathway Figure Optical Character Recognition, )
Genes: FGF10, HIP1, SHH

## PMC2809778__F2
Mitochondrial quality control: insights on how Parkinson's disease related genes PINK1, Parkin, and Omi/HtrA2 interact to maintain mitochondrial homeostasis (Pathway Figure Optical Character Recognition, )
Genes: HTRA2, PINK1, POLG, POLRMT, TFAM, TRAP1

## PMC11028018__F5
Proposed model illustrating the inhibitory effects of GBE on TGFB downstream signaling pathways (Pathway Figure Optical Character Recognition, )
Genes: COL1A1, SMAD2, SMAD3

## PMC10375050__F2
Know your neighbors: microbial recognition at the intestinal barrier and its implications for gut homeostasis and inflammatory bowel disease (Pathway Figure Optical Character Recognition, )
Genes: IRF3, NOD1, NOD2, TRAF6

## PMC11085166__F2
Keap1-Nrf2 signalling pathway for gene expression control (Pathway Figure Optical Character Recognition, )
Genes: CAT, KEAP1, MPO, NQO1, PON1

## PMC10837142__F6
Common symbiosis signalling pathway in T (Pathway Figure Optical Character Recognition, )
Genes: NUP133, NUP85, RAD1

## PMC2567511__F1
The tetrapyrrole pathway in plants showing intermediates and genes analyzed in this study (Pathway Figure Optical Character Recognition, )
Genes: ALAD, CPO, POR, UROD, UROS

## PMC10869801__F0
Macrophage TSC1-mediated AKT/MST1/NRF2 signaling pathway in I/R-triggered liver inflammation (Pathway Figure Optical Character Recognition, )
Genes: HMGB1, KEAP1, MST1, TLR4, TRAF6, TSC1

## PMC10135819__F2
Diagram illustrating RET and RET-regulated NAD+-dependent sirtuin signaling pathway as a contributor and potential therapeutic target for aging, age-related diseases, and ischemic stroke (Pathway Figure Optical Character Recognition, )
Genes: NDUFS3, NDUFV1, RET

## PMC2581764__F3
Roles of lipid peroxidation products in cytoprotective response of cell upon exposure to laminar shear stress (Pathway Figure Optical Character Recognition, )
Genes: MAF, NOS1

## PMC10888650__F4
ABCC8 Expression in Hypoxic and Inflammatory Conditions (Pathway Figure Optical Character Recognition, )
Genes: ABCC8, MYD88, SP1, TRAF2

## PMC2634968__F5
Identification of Potential Pathway Mediation Targets in Toll-like Receptor Signaling (Pathway Figure Optical Character Recognition, )
Genes: RAC1, TLR3, VAV1

## PMC1636614__F8
Schema of Ang II-induced NFAT activation in cardiac myocytes (Pathway Figure Optical Character Recognition, )
Genes: C6, NACA2, TRPC3

## PMC10963404__F6
Mode of action of DMXAA and its derivative HHMX in human and mice (Pathway Figure Optical Character Recognition, )
Genes: CGAS, IL6, IRF3, TBK1

## PMC10478613__F2
Structure and function of kartogenin (Pathway Figure Optical Character Recognition, )
Genes: BMP7, CBFB, CTNNB1, RUNX1, RUNX2, SMAD5

## PMC2663527__F1
The formation of leukotrienes (LTs) through the 5-lipoxygenase pathway of arachidonic acid metabolism, and the effects of LT inhibitors in different contexts (Pathway Figure Optical Character Recognition, )
Genes: CRP, LTA, LTB

## PMC10973144__F2
Protein glycosylation is closely interconnected with glycolysis and other metabolic pathways (Pathway Figure Optical Character Recognition, )
Genes: GPI, OGA, OGT, PGM3, STS

